Organism: Homo sapiens
Source: GeneSigDB
Tissue: Brain
Study organism: Human
Platform: Custom cDNA Array
Source paper: PMID 16140920, Table1b1

Genes (30):
TXN, GSTO1, PIN1, PRDX6, BAG1, PPP2CA, NDUFB3, CD6, S100A2, TSHR, PRDX1, ANXA2, COX6C, XRCC5, LGALS1, TPM2, RPS2, FTH1, COX4I1, HINT1, RPLP1, FTL, IGFBP6, COX6A1, SOD1,
SKP1, SLIRP, TMSB10, RPS21, SEC61B

Signature: Brain_Natsume05_54genes
Table 1b. Decrease in gene expression in T98 cells by IFN-? NOTE: p53-related genes are in bold. The mean was based on three replicate arrays analyzed statistically as described in the text.
